Set: daz2
Species: Homo sapiens
Database: Harmonizome dataset GeneRIF Biological Term Annotations
Description: deleted in azoospermia 2. This gene is a member of the DAZ gene family and is a candidate for the human Y-chromosomal azoospermia factor (AZF). Its expression is restricted to premeiotic germ cells, particularly in spermatogonia. It encodes an RNA-binding protein that is important for spermatogenesis. Four copies of this gene are found on chromosome Y within palindromic duplications; one pair of genes is part of the P2 palindrome and the second pair is part of the P1 palindrome. Each gene contains a 2.4 kb repeat including a 72-bp exon, called the DAZ repeat; the number of DAZ repeats is variable and there are several variations in the sequence of the DAZ repeat. Each copy of the gene also contains a 10.8 kb region that may be amplified; this region includes five exons that encode an RNA recognition motif (RRM) domain. This gene contains one copy of the 10.8 kb repeat. Alternative splicing results in multiple transcript variants encoding different isoforms. [provided by RefSeq, Jul 2008] (NCBI Entrez Gene Database, 57055)
Set type: biological term
Association: gene-biological term associations from literature-supported statements describing functions of genes
Measurement: association by literature curation

Genes (2):
DAZ2, DAZ4
